microRNA set: mir-338
Organism: Homo sapiens
Source: miEAA, miRBase Family precursor

microRNAs (1):
- hsa-mir-338
